Phenotype: Hyperphosphatemia
Species: Homo sapiens
Database: Human Phenotype Ontology gene annotations
Description: The concentration of phosphate ion in the blood circulation is above the upper limit of normal.
Identifier: HP:0002905
Synonyms: Elevated phosphate ion concentration; Elevated phosphate ion level; Elevated phosphate ion level in blood; High blood phosphate levels; Increased phosphate ion concentration; Increased phosphate ion level
Parent terms: is a Abnormal circulating phosphate ion concentration

Genes with this phenotype in their diseases (21):
- CACNA1S (calcium voltage-gated channel subunit alpha1 S): Malignant hyperthermia of anesthesia (ORPHA:423, frequent)
- CASR (calcium sensing receptor): Autosomal dominant hypocalcemia (ORPHA:428, frequent); autosomal dominant hypocalcemia 1 (OMIM:601198, 5/7)
- CLDN16 (claudin 16): renal hypomagnesemia 3 (OMIM:248250, 3/5)
- FAM111A (FAM111 trypsin like peptidase A): autosomal dominant Kenny-Caffey syndrome (OMIM:127000); Autosomal dominant Kenny-Caffey syndrome (ORPHA:93325, frequent)
- FBXO22 (F-box protein 22): Tayoun-Maawali syndrome (OMIM:621184, 2/14)
- GALNT3 (polypeptide N-acetylgalactosaminyltransferase 3): tumoral calcinosis, hyperphosphatemic, familial, 1 (OMIM:211900, 7/7)
- GCM2 (GCM transcription factor 2): hypoparathyroidism, familial isolated, 2 (OMIM:618883, 1/2); Familial isolated hypoparathyroidism due to agenesis of parathyroid gland (ORPHA:2239, very frequent)
- GNA11 (G protein subunit alpha 11): Autosomal dominant hypocalcemia (ORPHA:428, frequent)
- GNAS (GNAS complex locus): pseudohypoparathyroidism type 1C (OMIM:612462); Pseudohypoparathyroidism type 1B (ORPHA:94089, very frequent); Pseudohypoparathyroidism type 1A (ORPHA:79443, very frequent); 4 more
- GNAS-AS1 (GNAS antisense RNA 1): pseudohypoparathyroidism type 1B (OMIM:603233)
- KL (klotho): tumoral calcinosis, hyperphosphatemic, familial, 3 (OMIM:617994, 1/1)
- LPIN1 (lipin 1): Genetic recurrent myoglobinuria (ORPHA:99845, occasional)
- MT-CO1 (mitochondrially encoded cytochrome c oxidase I): Genetic recurrent myoglobinuria (ORPHA:99845, occasional)
- MT-CO3 (mitochondrially encoded cytochrome c oxidase III): Genetic recurrent myoglobinuria (ORPHA:99845, occasional)
- OBSCN (obscurin, cytoskeletal calmodulin and titin-interacting RhoGEF): Genetic recurrent myoglobinuria (ORPHA:99845, occasional)
- PRKAR1A (protein kinase cAMP-dependent type I regulatory subunit alpha): Acrodysostosis 1 with or without hormone resistance (OMIM:101800, 3/3)
- PTH (parathyroid hormone): hypoparathyroidism, familial isolated 1 (OMIM:146200, 2/2)
- RYR1 (ryanodine receptor 1): Exercise-induced malignant hyperthermia (ORPHA:466650, occasional); Malignant hyperthermia of anesthesia (ORPHA:423, frequent); malignant hyperthermia, susceptibility to, 1 (OMIM:145600)
- STX16 (syntaxin 16): Pseudohypoparathyroidism type 1B (ORPHA:94089, very frequent); pseudohypoparathyroidism type 1B (OMIM:603233)
- TBCE (tubulin folding cofactor E): hypoparathyroidism-retardation-dysmorphism syndrome (OMIM:241410, 1/1); Sanjad-Sakati syndrome (ORPHA:2323, very frequent)
- TNFRSF11B (TNF receptor superfamily member 11b): juvenile Paget disease (OMIM:239000)

Genes in whose patients this phenotype was looked for and not seen (1):
- MIR140 (microRNA 140): spondyloepiphyseal dysplasia, nishimura type (OMIM:618618, 0/3)
